Organism: Homo sapiens
Source: miEAA, GO Annotations indirect mature

microRNAs (11):
hsa-miR-19b-3p, hsa-miR-106b-5p, hsa-miR-101-5p, hsa-miR-146a-5p, hsa-miR-154-5p, hsa-miR-26b-5p, hsa-miR-19a-3p, hsa-miR-105-5p, hsa-miR-335-5p, hsa-miR-23a-5p, hsa-miR-143-3p

microRNA set: cellular response to triacyl bacterial lipopeptide (GO:0071727)
